ZNF322 (zinc finger protein 322)
Homo sapiens, ChEA3 tissue library, upper GI

Content: genes co-expressed with the factor in samples of this tissue

Co-expressed genes (300):
MS4A15, CEP164P1, RP11-574E24.3, ZNF761, VPS11, BBS12, CA3, GPS2, TTN, BMS1P7, RP11-403F21.4, RNY4P13, ORM1, RP11-64C12.3, RP11-848G14.2, PFN1P6, AC092835.2, CTD-2313N18.7, ACSM5, RSU1P3, PGBD4P3, RP5-1173I20.1, DDIT4L, OOSP1, AC010642.2,
PFN1P10, AP005242.1, TRIM17, DEFB109B, RP11-132M7.2, SERTM2, TMSB4XP6, UBE2L2, CYP4A26P, ACOT6, RP11-1036E20.7, RBMY2BP, CH17-478G19.2, RBMY2CP, RBMY2DP, RP11-369J21.13, C5orf67, GPR79P, RP11-403I13.9, OR5BK1P, RP11-141C7.5, AQP2, RP11-1221G12.2, ADAM21, RP11-69H7.2,
RP11-84A14.6, PRSS51, AC007272.3, MT1DP, TRGV2, CTD-2285G11.1, ANTXRLP1, RP11-885B4.2, MYBPC1, DPPA2P4, CTD-2547E10.6, ANKRD20A17P, PPP1R2P1, ANKRD18CP, PDZK1P1, NBPF5P, RP11-23J9.6, RP11-403P17.5, XXBAC-BPG32J3.20, AC004381.8, RP11-100G15.12, SAA4, OS9, HHATL, RP11-58C22.1,
RP11-495P10.10, SIGLEC22P, CLDN34, IGKJ2, MED28P7, WHR1B, RP11-274B21.13, RP11-236F9.2, AL450992.6, AC096579.13, RP11-303G3.6, AC114737.3, NUP210P3, TUBA3E, RP11-193F5.4, CPO, TRGV1, TSSK1B, IFITM4P, TRBV27, RP11-690I21.3, RP11-231I13.2, SAA2-SAA4, SFTA3, UBE2L4,
AC131097.4, MRPL35P3, NUS1P2, IGKJ1, AP002884.2, FGL1, AC010547.9, GRIFIN, RP3-511B24.5, OR7E28P, OR8T1P, RP11-23J9.7, RP11-645C24.4, RP11-392E22.5, RP11-15B24.3, RP11-96A1.4, OR52V1P, GS1-259H13.13, MRPS6P2, PCBP2P1, RP11-702H23.2, AC003958.1, KRT41P, OR6E1P, AC018804.6,
CAPN3, KCNK4, DPYS, ANTXRL, RP11-73B2.6, CYP4F25P, RP11-55J15.2, RP11-65N13.6, SCAMP1, KRTAP5-2, BP-2171C21.2, RP1-172N19.1, RP11-403I13.4, AC025263.3, KRT18P60, HSD3BP5, REG3G, PARP4P3, FRG2KP, LDC1P, TSSK2, RP11-119D9.4, PKD1L3, SNX18P26, AGAP13P,
RPL23AP1, AC007389.1, XXBAC-BPG181B23.6, OR1H1P, HPD, ZP3RP, IGKJ4, NBPF7P, OR5BT1P, ST3GAL1P1, MYOT, RPL29P23, RP11-157L3.6, IMPA1P1, KRT18P7, RNF2P1, SPTLC1P1, AC243587.1, HMGN2P5, CATSPERZ, NRN1L, AC027682.1, TPBGL, GCSHP3, RP11-404P21.9,
UOX, AC144568.4, RBMY2AP, RP11-262H14.11, TRGV4, RP11-106M3.2, MYH7, BMS1P3, RP11-50E11.2, CSPG4P13, UMOD, TUBA3D, MAGEB17, AC012501.3, RP11-119F19.4, BLID, IGHGP, ULK4P2, SPDYE18, KRT37, DUXAP8, DRC11L, HCG22, RP13-210D15.9, AC073464.7,
RP11-192N10.2, AC068279.3, BMS1P21, OR6F1, FAM25BP, IGKV1D-33, HNRNPA1P7, OR52H2P, MT1CP, OR10AB1P, RBBP4P2, FAM91A3P, EIF4BP2, SLC25A24P1, CACNA1S, RP11-402G3.5, RP13-228J13.10, RP11-119J18.1, SIGLEC6, ENPP7P3, VWFP1, TRGV5, UBE2Q2P11, PPP1R2P2, RAB40AL,
CTC-250P20.2, FAM238A, C1QTNF3-AMACR, AGAP9, RP11-12A20.11, IGHE, C3orf85, AF001550.9, RP11-81A22.5, AC055876.1, TRGV3, RP3-465N24.5, RP11-613H2.1, CTD-2575K13.6, RP11-402G3.3, RP11-474N8.9, HMGN2P35, PARP4P2, CEACAM20, NLRP3P1, YTHDF3, CYP2G1P, FAM90A12, CDRT15, SYT14P1,
AC093724.2, RP11-741G21.1, OR5BA1P, RP11-440I14.4, RP11-723O4.3, PRR13P1, UGT2B7, AKR1C8, FAM187B2P, LRRC37A15P, CDRT15P1, SPATA20P1, RP11-618P13.1, PRAC2, RP11-506K19.1, RP11-551L14.8, ZNF705EP, ENPP7P4, PRSS44P, RP11-343C2.9, RP11-346M5.1, BPIFB9P, C8B, HMGN2P27, RP11-508N22.9,
GKN3P, CTD-2007N20.1, CALML3, RP1-172H20.4, IGKV3OR2-268, RPL23AP51, RP13-210D15.4, OR2C3, LILRA3, RP11-454P7.3, LDHAL6B, HSFY2, GOLGA8M, GAPDHS, RP11-433C9.3, VENTXP6, MEI4, NIPA2P1, RP5-1065J22.4, SLC6A21P, ADH1A, XX-FW81066F1.2, AL365273.1, HSD3B1, NBEAP3
